# LGALS9

Organism: Homo sapiens
Source: Harmonizome dataset Pathway Commons Protein-Protein Interactions
Set type: interacting protein
Association: protein-protein associations from low-throughput or high-throughput protein-protein interaction data
Measurement: association by data aggregation

lectin, galactoside-binding, soluble, 9. The galectins are a family of beta-galactoside-binding proteins implicated in modulating cell-cell and cell-matrix interactions. The protein encoded by this gene is an S-type lectin. It is overexpressed in Hodgkin's disease tissue and might participate in the interaction between the H&RS cells with their surrounding cells and might thus play a role in the pathogenesis of this disease and/or its associated immunodeficiency. Multiple alternatively spliced transcript variants have been found for this gene. [provided by RefSeq, Jul 2008] (NCBI Entrez Gene Database, 3965)

Genes (3):
CTNNB1 JUP SLC1A5

Link: http://www.ncbi.nlm.nih.gov/gene/3965
